Organism: Mus musculus
Source: miEAA, miRWalk GO mature

microRNAs (19):
mmu-miR-17-5p mmu-miR-301b-3p mmu-miR-21a-5p mmu-miR-541-5p mmu-miR-9-5p mmu-miR-106b-5p mmu-miR-29b-3p mmu-miR-30e-5p mmu-miR-297a-5p mmu-miR-107-3p mmu-miR-26a-5p mmu-miR-24-3p mmu-miR-155-5p mmu-miR-103-3p mmu-miR-19b-3p mmu-miR-340-5p mmu-miR-10a-5p mmu-miR-15a-5p mmu-miR-221-3p

microRNA set: GO2001244 positive regulation of intrinsic apoptotic signaling pathway
